# GO0009952 anterior posterior pattern specification

Organism: Mus musculus
Source: miEAA, miRWalk GO mature

microRNAs (47):
- mmu-let-7a-5p
- mmu-let-7b-5p
- mmu-miR-10b-5p
- mmu-miR-122-5p
- mmu-miR-124-3p
- mmu-miR-126a-3p
- mmu-mir-132
- mmu-miR-132-3p
- mmu-miR-136-5p
- mmu-miR-145a-5p
- mmu-miR-149-5p
- mmu-miR-15a-5p
- mmu-miR-16-5p
- mmu-miR-17-5p
- mmu-miR-181a-5p
- mmu-miR-182-5p
- mmu-miR-18a-5p
- mmu-miR-196a-5p
- mmu-miR-19b-3p
- mmu-miR-204-5p
- mmu-miR-21a-5p
- mmu-miR-223-3p
- mmu-miR-23b-3p
- mmu-miR-24-3p
- mmu-miR-26a-5p
- mmu-miR-27b-3p
- mmu-miR-297a-5p
- mmu-miR-297b-3p
- mmu-miR-297b-5p
- mmu-miR-29a-3p
- mmu-miR-29b-3p
- mmu-miR-29c-3p
- mmu-miR-301b-3p
- mmu-miR-30e-5p
- mmu-miR-324-3p
- mmu-miR-340-5p
- mmu-miR-34b-5p
- mmu-miR-362-5p
- mmu-miR-370-3p
- mmu-miR-3960
- mmu-miR-425-5p
- mmu-miR-455-3p
- mmu-miR-503-5p
- mmu-miR-541-5p
- mmu-miR-758-3p
- mmu-miR-7b-5p
- mmu-miR-9-5p
